Set: MP:0004157 interrupted aortic arch
Species: Mus musculus
Database: Enrichr library MGI Mammalian Phenotype 2017
Set type: genes associated with a phenotype

Genes (32):
- Foxc1 (forkhead box C1)
- Matr3 (matrin 3)
- Kif7 (kinesin family member 7)
- Gbx2 (gastrulation brain homeobox 2)
- Hoxa1 (homeobox A1)
- Flna (filamin, alpha)
- Tfap2a (transcription factor AP-2, alpha)
- Nprl3 (nitrogen permease regulator-like 3)
- Tmem67 (transmembrane protein 67)
- Crkl (Crk like proto-oncogene, adaptor protein)
- Ece1 (endothelin converting enzyme 1)
- Bmpr2 (bone morphogenetic protein receptor type 2)
- Lama5 (laminin, alpha 5)
- Dnah11 (dynein, axonemal, heavy chain 11)
- Chd7 (chromodomain helicase DNA binding protein 7)
- Ripply3 (ripply transcriptional repressor 3)
- Sema3c (sema domain, immunoglobulin domain (Ig), short basic domain, secreted, (semaphorin) 3C)
- Ltbp1 (latent transforming growth factor beta binding protein 1)
- Tgfb2 (transforming growth factor, beta 2)
- Atmin (ATM interactor)
- Tbx1 (T-box 1)
- Zic3 (zinc finger protein of the cerebellum 3)
- Dnah5 (dynein, axonemal, heavy chain 5)
- Mrtfb (myocardin related transcription factor B)
- Tab1 (TGF-beta activated kinase 1/MAP3K7 binding protein 1)
- Vegfa (vascular endothelial growth factor A)
- Drc1 (dynein regulatory complex subunit 1)
- Eya1 (EYA transcriptional coactivator and phosphatase 1)
- Dynll1 (dynein light chain LC8-type 1)
- Cited2 (Cbp/p300-interacting transactivator, with Glu/Asp-rich carboxy-terminal domain, 2)
- Ndst1 (N-deacetylase/N-sulfotransferase (heparan glucosaminyl) 1)
- Mecom (MDS1 and EVI1 complex locus)
